# srp-dependent cotranslational protein targeting to membrane

Organism: Homo sapiens
Source: Harmonizome dataset GO Biological Process Annotations 2015
Set type: biological process

The targeting of proteins to a membrane that occurs during translation and is dependent upon two key components, the signal-recognition particle (SRP) and the SRP receptor. SRP is a cytosolic particle that transiently binds to the endoplasmic reticulum (ER) signal sequence in a nascent protein, to the large ribosomal unit, and to the SRP receptor in the ER membrane. (Gene Ontology, GO_0006614)

Genes (104):
- DDOST (dolichyl-diphosphooligosaccharide--protein glycosyltransferase non-catalytic subunit)
- RPL10 (ribosomal protein L10)
- RPL10A (ribosomal protein L10a)
- RPL11 (ribosomal protein L11)
- RPL12 (ribosomal protein L12)
- RPL13 (ribosomal protein L13)
- RPL13A (ribosomal protein L13a)
- RPL14 (ribosomal protein L14)
- RPL15 (ribosomal protein L15)
- RPL18 (ribosomal protein L18)
- RPL18A (ribosomal protein L18a)
- RPL19 (ribosomal protein L19)
- RPL21 (ribosomal protein L21)
- RPL22 (ribosomal protein L22)
- RPL23 (ribosomal protein L23)
- RPL23A (ribosomal protein L23a)
- RPL24 (ribosomal protein L24)
- RPL26 (ribosomal protein L26)
- RPL26L1 (ribosomal protein L26 like 1)
- RPL27 (ribosomal protein L27)
- RPL27A (ribosomal protein L27a)
- RPL28 (ribosomal protein L28)
- RPL29 (ribosomal protein L29)
- RPL3 (ribosomal protein L3)
- RPL30 (ribosomal protein L30)
- RPL31 (ribosomal protein L31)
- RPL32 (ribosomal protein L32)
- RPL34 (ribosomal protein L34)
- RPL35 (ribosomal protein L35)
- RPL35A (ribosomal protein L35a)
- RPL36 (ribosomal protein L36)
- RPL36A (ribosomal protein L36a)
- RPL37 (ribosomal protein L37)
- RPL37A (ribosomal protein L37a)
- RPL38 (ribosomal protein L38)
- RPL39 (ribosomal protein L39)
- RPL3L (ribosomal protein L3 like)
- RPL4 (ribosomal protein L4)
- RPL41 (ribosomal protein L41)
- RPL5 (ribosomal protein L5)
- RPL6 (ribosomal protein L6)
- RPL7 (ribosomal protein L7)
- RPL7A (ribosomal protein L7a)
- RPL8 (ribosomal protein L8)
- RPL9 (ribosomal protein L9)
- RPLP0 (ribosomal protein lateral stalk subunit P0)
- RPLP1 (ribosomal protein lateral stalk subunit P1)
- RPLP2 (ribosomal protein lateral stalk subunit P2)
- RPN1 (ribophorin I)
- RPN2 (ribophorin II)
- RPS10 (ribosomal protein S10)
- RPS11 (ribosomal protein S11)
- RPS12 (ribosomal protein S12)
- RPS13 (ribosomal protein S13)
- RPS14 (ribosomal protein S14)
- RPS15 (ribosomal protein S15)
- RPS15A (ribosomal protein S15a)
- RPS16 (ribosomal protein S16)
- RPS17 (ribosomal protein S17)
- RPS18 (ribosomal protein S18)
- RPS19 (ribosomal protein S19)
- RPS2 (ribosomal protein S2)
- RPS20 (ribosomal protein S20)
- RPS21 (ribosomal protein S21)
- RPS23 (ribosomal protein S23)
- RPS24 (ribosomal protein S24)
- RPS25 (ribosomal protein S25)
- RPS27 (ribosomal protein S27)
- RPS27A (ribosomal protein S27a)
- RPS28 (ribosomal protein S28)
- RPS29 (ribosomal protein S29)
- RPS3 (ribosomal protein S3)
- RPS3A (ribosomal protein S3A)
- RPS4X (ribosomal protein S4 X-linked)
- RPS4Y1 (ribosomal protein S4 Y-linked 1)
- RPS5 (ribosomal protein S5)
- RPS6 (ribosomal protein S6)
- RPS7 (ribosomal protein S7)
- RPS8 (ribosomal protein S8)
- RPS9 (ribosomal protein S9)
- RPSA (ribosomal protein SA)
- SEC11A (SEC11 homolog A, signal peptidase complex subunit)
- SEC11C (SEC11 homolog C, signal peptidase complex subunit)
- SEC61A1 (SEC61 translocon subunit alpha 1)
- SEC61B (SEC61 translocon subunit beta)
- SEC61G (SEC61 translocon subunit gamma)
- SEC63 (SEC63 protein translocation regulator)
- SPCS1 (signal peptidase complex subunit 1)
- SPCS2 (signal peptidase complex subunit 2)
- SPCS3 (signal peptidase complex subunit 3)
- SRP14 (signal recognition particle 14)
- SRP19 (signal recognition particle 19)
- SRP54 (signal recognition particle 54)
- SRP68 (signal recognition particle 68)
- SRP72 (signal recognition particle 72)
- SRP9 (signal recognition particle 9)
- SRPRA (SRP receptor subunit alpha)
- SRPRB (SRP receptor subunit beta)
- SSR1 (signal sequence receptor subunit 1)
- SSR2 (signal sequence receptor subunit 2)
- SSR3 (signal sequence receptor subunit 3)
- SSR4 (signal sequence receptor subunit 4)
- TRAM1 (translocation associated membrane protein 1)
- UBA52 (ubiquitin A-52 residue ribosomal protein fusion product 1)

Link: http://amigo.geneontology.org/amigo/term/GO:0006614
